# Fetal Development-L2-Adrenal-Stromal Cells

Organism: Homo sapiens
Source: Enrichr library Azimuth 2023
Set type: marker genes of a cell type
Resource: https://azimuth.hubmapconsortium.org/

Genes (9):
C7, COL12A1, COL1A2, COL3A1, CYP11A1, CYP17A1, DHCR24, FDX1, STAR
